Disease: Fukuyama Type Congenital Muscular Dystrophy
Species: Homo sapiens
Database: DisGeNET, all sources
UMLS: C0410174
Class: Disease or Syndrome

Score 0.3 or more (14):
FKTN, FKRP, DAG1, POMGNT1, LARGE1, POMT2, RXYLT1, POMT1, B4GAT1, GMPPB, POMK, POMGNT2, B3GALNT2, CRPPA

Score below 0.1, mostly text-mined (21):
- DMD (dystrophin)
- LAMA2 (laminin subunit alpha 2)
- DYSF (dysferlin)
- APRT (adenine phosphoribosyltransferase)
- AQP4 (aquaporin 4)
- GAPDH (glyceraldehyde-3-phosphate dehydrogenase)
- LMNA (lamin A/C)
- MB (myoglobin)
- MFAP1 (microfibril associated protein 1)
- MYF6 (myogenic factor 6)
- MYOG (myogenin)
- POLA1 (DNA polymerase alpha 1, catalytic subunit)
- SGCG (sarcoglycan gamma)
- SSPN (sarcospan)
- EIF3A (eukaryotic translation initiation factor 3 subunit A)
- SYNM (synemin)
- MDC1B (Muscular dystrophy, congenital, 1B)
- ZC4H2 (zinc finger C4H2-type containing)
- DTNBP1 (dystrobrevin binding protein 1)
- CD109 (CD109 molecule)
- ANO5 (anoctamin 5)
